Set: hsa-miR-25
Species: Homo sapiens
Database: Harmonizome dataset TargetScan Predicted Conserved microRNA Targets
Description: microRNA 25. microRNAs (miRNAs) are short (20-24 nt) non-coding RNAs that are involved in post-transcriptional regulation of gene expression in multicellular organisms by affecting both the stability and translation of mRNAs. miRNAs are transcribed by RNA polymerase II as part of capped and polyadenylated primary transcripts (pri-miRNAs) that can be either protein-coding or non-coding. The primary transcript is cleaved by the Drosha ribonuclease III enzyme to produce an approximately 70-nt stem-loop precursor miRNA (pre-miRNA), which is further cleaved by the cytoplasmic Dicer ribonuclease to generate the mature miRNA and antisense miRNA star (miRNA*) products. The mature miRNA is incorporated into a RNA-induced silencing complex (RISC), which recognizes target mRNAs through imperfect base pairing with the miRNA and most commonly results in translational inhibition or destabilization of the target mRNA. The RefSeq represents the predicted microRNA stem-loop. [provided by RefSeq, Sep 2009] (NCBI Entrez Gene Database, 407014)
Link: http://www.targetscan.org/cgi-bin/targetscan/vert_70/targetscan.cgi?mirg=hsa-miR-25
Set type: microRNA
Association: target gene-microRNA associations predicted using conserved miRNA seed sequences
Measurement: association by computational motif search

Genes (892):
PPCS, SYN2, EPG5, SGK3, FBXW7, ARRDC3, CD69, PTAR1, ALKAL2, MS4A2, KIFBP, GOLGA3, PGAM1, TOB1, TMF1, PDZD2, FNIP1, LYST, STRN3, USP28, PCOLCE2, UBXN4, KAT2B, CBLN4, ERGIC2,
RPL15, C8orf44-SGK3, SLX4, CHST1, IBTK, CCT6A, UGP2, SH3D19, RNF141, CNIH1, CAMK2A, FAM20C, LRCH1, ADRB1, TAGAP, RHPN2, WWP2, FMN2, TOB2, DKK3, CIC, SCRG1, ZNF287, SYNJ1, NKX2-3,
DSC2, CNEP1R1, C2CD4C, GPR180, NEFH, BSDC1, C2orf69, ST6GAL2, PIK3AP1, ITGA5, NSF, DSCAML1, TMEM229A, DSTYK, KLF4, SRPRA, COG3, MINAR1, IDH1, MIA3, PLEKHB2, ATP7A, NEFL, UBE2Z, MAP1B,
ZC2HC1A, POLK, BCL11B, TGIF1, MAP2K4, FAM110C, MAST4, TPPP, FAM135A, MYCBP2, RGS17, SLC4A10, DNAJB12, ZFYVE21, ADCY3, OTUD3, MPP1, GOLGA4, TCF21, DCAF6, COL1A2, RNF11, BLTP1, GRAMD1B, NECAP1,
ADAMTSL3, DOCK9, ATXN3, USP45, TEX2, SLC30A7, SNN, TEF, GLRA1, JPH2, BCL2L11, ATP2A2, SNX13, BCL11A, RGS3, LAMP2, MCOLN2, NEFM, REXO1, LATS2, TENT4A, ANKRD44, EDEM1, PTPRO, WASL,
CHRM5, TMEM143, SEC31B, DUS2, P3H3, ATP8B1, PCDH11Y, RAD21, PCDH11X, NLK, MAN2A1, PPP1R37, CDC27, JOSD1, SOX4, APPL1, PLEKHG3, ADAMTSL1, MMD, CACNA1I, PDE10A, DENND4B, BCAT2, UBE2W, ITPRID2,
JMY, PTEN, DUSP10, DNAJC27, PER2, PKDCC, NOX4, PTGER4, EVI5, SNAPC1, DUSP5, ELOVL6, BAZ2B, DYNLT3, GRAMD2B, SELENOT, ITGAV, SLC7A11, SPRYD4, NPHP3, ITPR1, ZFC3H1, KLF2, GOLGA1, REST,
DNAJB9, FZD10, ESRP1, GLYR1, SLC12A5, B3GALT2, MARCHF4, IKZF4, ADAM19, MYO1B, DMXL1, SLC25A32, CHCHD10, ARHGEF10, LMBR1L, TSC1, SPOCK2, GRHL1, BMPR2, RAB23, SLC9A1, PITPNC1, CCNC, LHFPL2, SLC24A3,
PALLD, ATRX, CEP41, XPNPEP3, MTMR9, NCKAP5, GFPT2, FMR1, PCMTD1, TACC2, AURKA, HERPUD2, RNF44, PPP1R12C, IQGAP2, PHTF2, ARHGEF17, RIC1, KBTBD8, ACOX1, RNF38, CLDN11, TEAD1, PRDM13, CBFA2T3,
RNF4, GDF11, GID4, ITGA6, CSMD3, FAM133B, CDKN1C, NPTN, TNPO1, ARID1B, HCN2, SLC37A3, AP1AR, GATA2, SUN1, HAS2, XYLT2, HIVEP1, REV3L, CCNJL, SESN3, UQCRB, SHOX, SCAF11, ELOA,
SMAD7, PDS5B, TWF1, TMEM255A, ZNF512B, EFR3A, CPEB4, ARMC1, FNDC3B, DOCK5, NSMAF, WRNIP1, BAHCC1, BTG2, MORC3, TPM4, RAP1B, HAND2, ATP6V1B2, MYLIP, HIPK3, GRIA1, C6orf62, NKX2-4, AFF1,
ROBO2, S1PR1, NOVA1, RBPMS2, PPP1R12A, TAFA1, SERTAD3, RNF180, MIER3, PAX9, EOMES, RBM47, CPEB3, GIT2, ELOVL4, PIKFYVE, PSMD14, TRAF3, NSMF, OAZ3, CDCA7L, LMO2, PHLPP2, DPP10, FXR1,
TRIO, RRN3, CRACD, TAF1, ASPH, RIMS2, ITM2B, SLC2A3, FRY, C5orf24, SLC32A1, CHMP7, CRTAM, CDK5R1, CUX1, KSR2, ROBO1, TMEM87A, SLC17A6, LRRC8B, KLHL29, KIF1B, DAB2IP, E2F3, SUDS3,
DBT, FOXN2, CCNE2, FOSL2, NR4A3, KCNC4, SYNDIG1, TBC1D8, SOSTDC1, CD2AP, SLC39A6, FAR1, NRK, ACTC1, NRF1, KIF5B, FHIP2A, PAX3, LURAP1L, G3BP2, GALNT7, ASTN1, ANP32E, FARP1, DDHD2,
USP44, CELF2, NFIA, CHST7, MSRB3, MAP10, ZCCHC2, BSN, PIP5K1C, TFAP2E, C5orf63, ADM, NUP43, CCDC6, STK39, LMTK1, PRKAR1B, FAM110B, KLHL14, FCHO2, SETD5, PLPP3, WDFY3, TWIST1, PTPRK,
GATA6, ELFN2, NFIB, AFF3, FNBP4, CPEB2, STARD13, CSMD1, SLC16A6, VPS54, FAM81A, FNIP2, JAKMIP1, C21orf91, ING2, DDX3Y, CALN1, CCSER2, DNAJC30, ATG14, NF2, PRDM16, PDXDC1, C11orf24, NPNT,
HOXB8, PPM1H, HNF1B, PLEKHA1, ZEB2, HERC3, RANBP9, DDIT4, TENT4B, NINL, PPP1R3D, ABI3BP, ZDHHC5, NFATC2IP, ABHD13, KMT5B, GPR158, GPR137C, NOTCH1, OTUD4, CNNM4, MTHFD2, HAS3, ANO8, GAP43,
ATP2B4, HYCC2, DMP1, ADO, ZNF385D, ARHGAP29, FBXO32, CASD1, NPC1, EPB41L4A, PIK3R3, ADAM23, DACT1, TULP4, INSL5, ADAM10, ZBTB18, EGR2, CHRM2, IRS2, CCDC186, CTTNBP2, MFHAS1, PCYT1B, SLC24A4,
RFX1, RPS6KA4, HEG1, PTPN14, GPM6A, AHCYL1, MTDH, PFKFB4, RECK, ANK3, PPP1R9A, GRIA3, TMED5, SGK1, TP63, CDC42BPA, ADGRB3, FKBP1A, NECTIN1, SIK1, ZNF654, TNRC6B, SEMA3A, ACAN, SMAD6,
FBN1, TBC1D12, STX17, NFYC, FOXP4, MAP3K20, GCLM, LONRF3, FHIP1B, ANO4, SLC12A2, AIFM2, PMEPA1, TMCC1, TAF15, TPBGL, NSG1, ABL2, ANGPTL2, KLF6, BACH1, ZNF469, JADE1, CDC42, HOXD10,
EN2, SMURF1, FOXP2, COL5A1, DESI1, RAG1, DTX2, TMEM50B, HOXC4, PITPNM2, SFMBT2, RBM27, GNS, PHF3, PCDH9, RGL1, PAXBP1, ANKRD13C, FBN2, CREB1, CHD9, ST3GAL2, USF2, EPS8, UBASH3B,
RAB8B, HAND1, SORL1, DCC, DOK5, RBBP6, RNF157, SEL1L3, ATP11A, GNPDA2, FOXN3, ANKIB1, RYR3, SRSF3, PTPRJ, STYX, CILK1, LRRC4, FOXG1, TRAM2, KCNK10, TPCN1, GPRC5A, ASB7, IMPA2,
VCL, MARK1, NIPBL, CACNA1H, WDR37, SLC6A1, GLCE, GRAMD4, MAFK, GPR173, MBD2, DIRAS1, N4BP2, RRBP1, LRRC20, SDC2, SORCS3, ABCG4, BLTP3A, INSYN2A, LDLRAD4, RNF10, SSBP3, PTPRD, PTF1A,
FSTL1, XRN1, RBFOX2, CFAP263, SPHK2, SRPK2, WDR81, INSIG1, AAK1, CLIP4, ITPRIPL2, FHL3, AXL, ZFPM2, DCLK2, EPC2, GRM2, CEBPA, ATOX1, PCDH10, ERBIN, ZNF532, MACIR, LCOR, VPS4B,
BMP7, FBXO28, SCUBE3, ATXN10, SBNO1, HECW1, PAIP1, CDK16, RBFOX1, ZNF521, SOCS6, JADE2, CLEC16A, BICRAL, HERC2, ZBTB46, SNAP91, FBXL17, KLF3, DDX3X, VWA5B2, RFX7, TCF4, STRN, ZNF385B,
QSER1, MEF2D, NEURL1B, FLJ22184, CASK, AGO3, TOP1, TRAK2, EIF4G2, GPR85, PIP4K2C, ADAMTS9, RASSF3, SERTAD2, CHGA, PLEKHM1, DUSP1, PDCD6IP, WNT5A, DCP2, PEX3, NETO1, SLC45A3, PARP8, ARF1,
CASKIN1, KCNJ3, ZBTB34, PALM2AKAP2, PRKAR2B, OSER1, TMEM184B, MAP3K2, PDE8A, MBOAT2, AZIN1, PANK3, XPR1, LIMCH1, GIGYF2, H3-3B, SOBP, DPYD, CNR1, ADGRA2, WWC1, ZBTB40, FRYL, FGB, SLC9A2,
KCNK3, UVRAG, LBX1, MAP3K13, AFF4, DLG5, FAM76B, CEND1, SNX30, UBE2G1, PDS5A, RAP1A, DCP1A, TFDP2, MTF2, AGFG2, HOXC8, GAN, COPS2, NHERF2, PAQR7, ARID5B, PEAK1, SIRPA, TMEM200B,
SETD1B, ADAM15, SPTBN4, NKPD1, CPNE8, CXXC5, CNOT2, PITPNA, SOX11, PCDH7, GRIA4, NEO1, GPATCH8, RNF166, ULK1, NAV3, MMP16, SAR1B, ARRDC4, MED29, SYT1, RBL2, HERC4, KCND2, TTC28,
NACC2, NCOA1, MYO5A, HIPK1, CTNNBIP1, TBX3, LRRFIP2, KALRN, NCOA3, CPLX1, EXOC5, AGGF1, NEGR1, DCAF10, SESTD1, ARPP19, SETD7, AFAP1, MOSMO, GIPC1, CEP350, DNAAF9, SERINC5, MBNL3, KLHDC10,
LPP, RSBN1, MRTFB, ZDHHC21, ARK2N, SIM2, HAPLN1, MAP4K2, TIA1, HDLBP, TFAP2A, PRDM15, IKZF1, SNAI1, CREB3L2, MRPS25, RAB14, CPEB1, MGLL, CDC42EP2, DENND1B, TMC7, IL6ST, TBL1XR1, KLHL31,
PRPF40A, KIAA1549L, MYH9, TTPAL, NUFIP2, STAG2, DYRK2, ZFHX3, RIMBP2, NF1, JARID2, SH3PXD2A, TTC14, HSPE1-MOB4, MOB4, MYT1L, HNRNPU, EDNRB, CUL3, TGFB2, AGAP1, BAZ2A, EPHA8, RUNX1T1, SEC24C,
TECPR2, ELK4, CALM3, TMCC3, AQP2, TOR1AIP2, GATAD2B, DCAF8, FRS2, PLEKHA6, EFR3B, TTC9, NFYB, TBC1D30, SATB2, NAA15, OXSR1, IKZF2, DLGAP2, KCNN3, SLC25A36, DENND4C, KIF3B, NFAT5, SMARCA5,
ARFGEF2, CFL2, SEMA6D, ZFHX4, STIM2, DAG1, NFIX, ZNHIT6, RAB3B, LIN54, KLHL18, NEDD4L, CACNA1C, PRKAB2, ATXN1, KCNH1, MTF1, PPARGC1B, NAA50, CDK6, FBXO33, RORA, SP1, CADM2, ZDHHC3,
KLF12, COL19A1, PRRC2B, SBK1, KLHL15, GPC6, LRATD1, DCX, ERC2, CXADR, ATXN7, NUCKS1, ATXN1L, SKI, NUDCD3, FAM117B, PCGF3, HMGA2, LUZP1, CPLX2, STXBP5L, PDE4D, MDGA1, CSRNP3, ZNF652,
CAMKK2, ZNF148, SYT2, QKI, KLHL3, MITF, ALPK3, KCNA1, NOL4L, CCDC71L, C11orf87, GRIP2, LIN28A, PRKCE, RASSF2, GXYLT1, SDC3
